Organism: Mus musculus
Source: Gene Ontology annotations
Aspect: biological process
Evidence codes: IMP mutant phenotype

Genes annotated directly (1):
- Trp63 (transformation related protein 63): acts upstream of or within, IMP (occurs in palatal shelf epithelium) PMID:21127502

GO term: epidermal cell division
Any process resulting in the physical partitioning and separation of an epidermal cell, any of the cells making up the epidermis, into daughter cells.
Identifier: GO:0010481
Parent terms: is a cell division
